telencephalon cell migration
Gallus gallus, Gene Ontology annotations

The orderly movement of a cell from one site to another at least one of which is located in the telencephalon.

Identifier: GO:0022029
Parent terms: is a forebrain cell migration; part of telencephalon development
Child terms with annotated genes: cerebral cortex cell migration (15); substrate-independent telencephalic tangential migration (1); tangential migration from the subventricular zone to the olfactory bulb (3); telencephalon glial cell migration (8)
Aspect: biological process
Evidence codes: IEA electronic annotation

Genes annotated directly (2):
- FOXB1 (forkhead box B1): involved in, IEA
- SLIT2 (slit guidance ligand 2): involved in, IEA

Further genes annotated to more specific terms (16):
ADGRG1, ARL13B, DAB2IP, DISC1, DIXDC1, EFHC1, FGF13, HTR6, LAMB1, LRRK2, RELN, ROBO1, SRGAP2, SUN1, SUN2, ZMIZ1
